regulation of activated T cell proliferation
Rattus norvegicus, Gene Ontology annotations

Any process that modulates the frequency, rate or extent of activated T cell proliferation.

Identifier: GO:0046006
Synonyms: regulation of activated T lymphocyte proliferation; regulation of activated T-cell proliferation; regulation of activated T-lymphocyte proliferation
Parent terms: is a regulation of T cell proliferation
Regulates: regulates activated T cell proliferation
Child terms with annotated genes: positive regulation of activated T cell proliferation (28); negative regulation of activated T cell proliferation (16)
Aspect: biological process
Evidence codes: ISO sequence orthology; ISS sequence or structural similarity

Genes annotated directly (1):
- Ripk3 (receptor-interacting serine-threonine kinase 3): involved in, ISS; ISO

Shown not to apply (3):
- Cd274 (CD274 molecule)
- Icam1 (intercellular adhesion molecule 1): involved in, ISO
- Ido1 (indoleamine 2,3-dioxygenase 1)

Further genes annotated to more specific terms (44):
- Ager (advanced glycosylation end product-specific receptor)
- Arg1 (arginase 1)
- Btn2a2 (butyrophilin, subfamily 2, member A2)
- Casp3 (caspase 3)
- Cd24 (CD24 molecule)
- Cd274 (CD274 molecule)
- Cd86 (CD86 molecule)
- Crtam (cytotoxic and regulatory T cell molecule)
- Epo (erythropoietin)
- Fadd (Fas associated via death domain)
- Gpam (glycerol-3-phosphate acyltransferase, mitochondrial)
- Hmgb1 (high mobility group box 1)
- Icoslg (inducible T-cell co-stimulator ligand)
- Ido1 (indoleamine 2,3-dioxygenase 1)
- Igf1 (insulin-like growth factor 1)
- Igf2 (insulin-like growth factor 2)
- Igfbp2 (insulin-like growth factor binding protein 2)
- Il12b (interleukin 12B)
- Il12rb1 (interleukin 12 receptor subunit beta 1)
- Il18 (interleukin 18)
- Il2 (interleukin 2)
- Il23a (interleukin 23 subunit alpha)
- Il2ra (interleukin 2 receptor subunit alpha)
- Il4 (interleukin 4)
- Jak3 (Janus kinase 3)
- Laptm5 (lysosomal protein transmembrane 5)
- Lgals5 (galectin 5)
- Lilrb4 (leukocyte immunoglobulin like receptor B4)
- Lrrc32 (leucine rich repeat containing 32)
- Mir181c (microRNA 181c)
- Mir21 (microRNA 21)
- Mir30b (microRNA 30b)
- Pdcd1lg2 (programmed cell death 1 ligand 2)
- Ppp3ca (protein phosphatase 3 catalytic subunit alpha)
- Prkar1a (protein kinase cAMP-dependent type I regulatory subunit alpha)
- Prnp (prion protein)
- Pycard (PYD and CARD domain containing)
- Rc3h1 (ring finger and CCCH-type domains 1)
- Scrib (scribble planar cell polarity protein)
- Slamf1 (signaling lymphocytic activation molecule family member 1)
- Stat5a (signal transducer and activator of transcription 5A)
- Stat5b (signal transducer and activator of transcription 5B)
- Tnfsf4 (TNF superfamily member 4)
- Tnfsf9 (TNF superfamily member 9)
